Organism: Canis lupus familiaris
Source: Gene Ontology annotations
Aspect: molecular function
Further genes annotated only to more specific terms: 463
Evidence codes: IBA biological aspect of ancestor; IEA electronic annotation

Genes annotated directly: enables, IEA (242):
MTRR, PEDS1, A0A8I3S1C9, DPYD, CYTB, ALDH1A2, A0A8I3PAT4, A0A8I3PN41, LOC482436, ALDH1B1, AKR1E2, SDHB, FRRS1, GLUD1, HSD17B2, CP, ADHFE1, A0A8I3PQX3, TXNRD3, HIBADH, MPO, CRYZ, EHHADH, DUOX2, FADS6,
AOX4, ALDH3B2, VAT1L, DHFR, CYBB, A0A8I3P3N0, HEPHL1, A0A8I3S5T9, DOHH, EPX, A0A8I3NG07, CYP2E1, MAOB, ALOX12B, FADS3, PPOX, NOS1, NNT, AIFM1, A0A8I3NLM8, A0A8I3S2H0, A0A8I3S5X5, LPO, A0A8I3N502, ALOX5,
HADH, QSOX1, AOX2, A0A8I3S3J3, HSD17B1, SMOX, ADH4, DHRS9, XDH, ALDH3A1, A0A8I3NTQ0, IFI30, CYP26B1, DIO2, A0A8I3N6V6, ALDH2, ACOX1, GULO, ALDH1A3, IMPDH1, SNCA, LOC119874618, AKR1C3, IL4I1, RTN4IP1,
LDHAL6B, CYB561, CYB561A3, A0A8I3Q2X4, CRYL1, COX2, CYP26C1, A0A8I3S5A9, CYB5R5, MECR, A0A8I3PNA7, PTGR1, FADS2, NOX3, OSGIN1, HSD11B1, VAT1, TECR, NASP, CHDH, HSD17B6, ADI1, PTGR3, RNLS, CYP1A1,
A0A8I3PQS1, CYBRD1, SORD, GSR, A0A8I3Q8U0, LOC100684709, DCT, PYROXD2, TYRP1, LOC119874631, TYR, ALDH1A1, A0A8I3RZB1, MAOA, TP53I3, F8, SCD, ADH5, SDHA, ALDH5A1, A0A8I3RQM2, CYB5R2, HSD17B12, LOC609911, CYB5R1,
ALDH1L1, RRM2, SQOR, LOC119868887, OXNAD1, ACOX2, NOS3, KDM1B, TXNRD2, A0A8I3MQV8, RDH16, DLD, PYCR2, ALOXE3, PYCR1, RDH5, NOS2, ALDH4A1, A0A8I3N0Y4, LOC100856533, FASN, A0A8I3PI24, MDH1, A0A8I3NHE7, TXNRD1,
SRD5A2, GMPR, ASPDH, PIPOX, ALOX15, A0A8I3NJR8, TMLHE, A0A5F4C1E3, PYROXD1, LOC119881455, SDR9C7, BBOX1, ALKBH4, AIFM2, A0A8I3N021, A0A8I3PX09, RRM2B, CYB5R4, ALDH6A1, HSD11B2, QSOX2, PRDX3, BDH2, TPO, PXDN,
FDXR, A0A8I3P7U6, UEVLD, PAOX, ALDH3B1, PRDX2, CRYZL1, BDH1, A0A8I3MR17, ETFDH, GMPR2, ALDH7A1, NDUFV2, LOC119871841, ALDH8A1, SUOX, RDH8, SCD5, LOC100856515, GFER, GSTO2, NDUFS1, PXDNL, ALDH16A1, ERO1A,
SRD5A1, LOC610164, KDM4B, HADHA, CYP26A1, PRDX5, A0A8I3RTH1, CBR3, GFUS, ALOX12, HAO2, A0A8I3S1H7, ALDH1L2, CYB5R3, PRDX6, PRDX1, ALOX15B, AKR1B1, CYP2D6, IMPDH2, TECRL, NQO2, PRDX4, KDM1A, FADS1,
LDHB, NOX5, LDHC, CYB561D2, MDH2, NOX1, DUOX1, ALDH18A1, HEPH, NOX4, GSTK1, HAO1, POR, CYP1A2, ALDH9A1, A0A8I3NWY7, LOC490690

Genes annotated directly: enables, IBA (5):
COQ6, UQCRFS1, RDH14, CYP51A1, RDH11

Genes annotated directly: enables, IEA; IBA (4):
- NDOR1
- IYD (iodotyrosine deiodinase)
- CRYZL2 (crystallin zeta like 2)
- CPHL1 (ceruloplasmin and hephaestin like 1)

Genes annotated directly: enables, IBA; IEA (5):
CYB561D1, CYGB, HEATR4, HSD11B1L, SELENOM

GO term: oxidoreductase activity
Catalysis of an oxidation-reduction (redox) reaction, a reversible chemical reaction in which the oxidation state of an atom or atoms within a molecule is altered. One substrate acts as a hydrogen or electron donor and becomes oxidized, while the other acts as hydrogen or electron acceptor and becomes reduced.
Identifier: GO:0016491
Synonyms: redox activity
Parent terms: is a catalytic activity
Child terms with annotated genes: monooxygenase activity (98); steroid dehydrogenase activity (23); oxidoreductase activity, acting on CH-OH group of donors (131); oxidoreductase activity, acting on the CH-CH group of donors (56); oxidoreductase activity, acting on the CH-NH2 group of donors (24); oxidoreductase activity, acting on the CH-NH group of donors (31); oxidoreductase activity, acting on NAD(P)H (56); oxidoreductase activity, acting on other nitrogenous compounds as donors (11); oxidoreductase activity, acting on a sulfur group of donors (56); oxidoreductase activity, acting on a heme group of donors (5); oxidoreductase activity, acting on diphenols and related substances as donors (3); oxidoreductase activity, acting on peroxide as acceptor (54); oxidoreductase activity, acting on single donors with incorporation of molecular oxygen (25); oxidoreductase activity, acting on paired donors, with incorporation or reduction of molecular oxygen (177); oxidoreductase activity, acting on superoxide radicals as acceptor (5); oxidoreductase activity, acting on metal ions (23); oxidoreductase activity, acting on CH or CH2 groups (10); oxidoreductase activity, acting on iron-sulfur proteins as donors (2); oxidoreductase activity, acting on the aldehyde or oxo group of donors (75); oxidoreductase activity, acting on phosphorus or arsenic in donors (2); oxidoreductase activity, acting on X-H and Y-H to form an X-Y bond (3); dioxygenase activity (92); transmembrane monodehydroascorbate reductase activity (2)
